# resistance to chemicals: increased (calcium(2+))

Organism: Saccharomyces cerevisiae S288C
Source: Saccharomyces Genome Database phenotype annotations

Genes whose perturbation gives this phenotype (1):
- PMC1 (calcium-transporting ATPase PMC1): overexpression, classical genetics PMID:21698264

Parent terms: is a resistance to chemicals: increased
